negative regulation of cell motility
Dictyostelium discoideum, Gene Ontology annotations

Any process that stops, prevents, or reduces the frequency, rate or extent of cell motility.

Identifier: GO:2000146
Synonyms: negative regulation of cell locomotion; negative regulation of movement of a cell
Parent terms: is a negative regulation of locomotion; is a negative regulation of cellular process; is a regulation of cell motility
Regulates: negatively regulates cell motility
Child terms with annotated genes: negative regulation of cell migration (5)
Aspect: biological process
Evidence codes: IMP mutant phenotype

Genes annotated directly (3):
- DDB_G0281639 (GTP-binding protein): involved in, IMP PMID:40300029
- drkD (DRK subfamily protein kinase): acts upstream of or within, IMP PMID:33763419
- rasS (Ras GTPase): acts upstream of or within, IMP PMID:29847546

Further genes annotated to more specific terms (4):
- rapA (Ras GTPase)
- DDB_G0291009 (hypothetical protein)
- rapB (Ras GTPase)
- gefB (Ras guanine nucleotide exchange factor)
